cytidine kinase activity
Caenorhabditis elegans, Gene Ontology annotations

Catalysis of the reaction: ATP + cytidine = ADP + CMP.

Identifier: GO:0043771
Parent terms: is a nucleoside kinase activity
Aspect: molecular function
Evidence codes: IEA electronic annotation

Genes annotated directly (2):
- B0001.4 (putative uridine-cytidine kinase;uridine/cytidine kinase): enables, IEA
- F19B6.1 (Phosphoribosyltransferase domain-containing protein;Uridine kinase): enables, IEA
